Organism: Homo sapiens
Source: Probes & Drugs

Targets (8):
- CYP1A2 (cytochrome P450 family 1 subfamily A member 2): biochemical pActivity 4.5
- KCNN1 (potassium calcium-activated channel subfamily N member 1): agonist
- KCNN2 (potassium calcium-activated channel subfamily N member 2): agonist
- KCNN3 (potassium calcium-activated channel subfamily N member 3): agonist
- KCNN4 (potassium calcium-activated channel subfamily N member 4): agonist; biochemical pActivity 4.3
- KMT2A (lysine methyltransferase 2A): biochemical pActivity 4.5
- LEF: biochemical pActivity 6.0
- MEN1 (menin 1): biochemical pActivity 4.5

Compound: EBIO
